# ETV3 (ETS variant transcription factor 3)

Organism: Homo sapiens
Source: ChEA3 tissue library, innate immunity
Content: genes co-expressed with the factor in samples of this tissue

Co-expressed genes (300):
NR4A3, LAMP3, BIRC3, CD83, SLCO5A1, RFTN1, CASZ1, NUB1, ARAP2, GPR157, L3MBTL4, TTYH2, CRLF2, TOMM34, EDEM1, ANKRD33B, POGLUT1, DAPP1, CASP7, SINHCAF, LY75, ID2, TRAF1, NIBAN1, CCL22,
DEPP1, KLF5, FSCN1, TGFA, MAP3K14, WHAMM, ZDHHC18, CFLAR, IER5, ZBTB38, CYTH1, STK4, PPP1R15B, SAMSN1, RAB8B, YPEL5, RHOF, CD274, TBC1D13, BIRC2, BMAL2, CLIC2, PLAGL1, NET1, REL,
ANTXR2, FNBP1, KDM2B, EHF, LAD1, TRAFD1, NONOP2, MAP3K13, MYO1G, NFKB1, ITPRIPL2, TIAM1, CD86, ABTB2, HPRT1, WDR86, TDRD7, GLS, IL1R1, NAA25, SPRED2, NDE1, SOCS2, MMP25, CSF2RA,
CYTIP, PRRG4, CNOT10, PPP1R16B, CYRIA, TBC1D4, MYLIP, STAT5A, TP53BP2, SINHCAFP1, EDARADD, ANXA6, TMEM123, TMCC2, ADAM19, SCN11A, SEMA7A, PRPF38AP2, CGN, RP3-339A18.3, GOLGA8K, LYPD3, ANO9, CD207, TXN,
CCR12P, IL17REL, LONRF1, CYP21A2, CYLD, BCL2L1, SIAH2, BATF3, PVR, CHST7, DUSP4, GUCA2B, H6PD, HSH2D, DENND1B, EHHADH, N4BP2L1, PPTC7, KCNN1, LORICRIN, PNRC1, CDYL2, ZNFX1, RP11-757O6.6, GADD45A,
MTHFD2, ALG2, CCL17, ZNF620, MST1R, TMPRSS13, TNFAIP3, FOXD4L1, KIF2A, ACOT9, AP000351.13, TRIP10, AC010733.5, ZBED10P, CD80, GTPBP1, NRP2, ABCA5, CDK2, TRIM26, EOLA2, TRADD, GPR132, ATXN7, NFIL3,
KIAA1671, LRRC32, CD40, TBC1D22B, KB-1125A3.13, TFG, TBC1D10A, STK26, MAPK11, IGSF8, MAP3K6, GPC5, HELZ2, TANK, BTG1, RNF19B, ARHGAP10, ZC3H7B, IL10RA, SPINT2, PPP1R14A, UBE2Z, ZBTB46, CDKN1A, TVP23A,
RELB, AUH, CYP4Z1, ENO1P1, DUSP22, IL4R, GPR183, DHX58, DNAJB6, DCAF6, TNFAIP2, STAT5B, GOLGA8H, DENND4A, PTGER4, C3orf18, BCL2L11, RAP2C, PMAIP1, ST8SIA4, C17orf58, OSER1, FOXO1, DPP9, PTPN1,
NOCT, SOCS1, NCCRP1, SLC41A2, ANKLE2, IL4I1, IL12B, MCOLN2, ZER1, RUNX3, EPSTI1, CBR3, RELA, AEBP2, HYAL3, LINC03040, SMURF1, LRRFIP2, NFKB2, GPR171, CSRNP1, CCR7, RP2, TMEM39A, MAP3K8,
MOCOS, RUBCN, PDE4B, GPR160, SNX18P26, RASGRP3, CBLN3, PTGIR, STRIP2, KB-1125A3.14, JAK1, BAZ1A, SBNO2, GADD45B, OGFRL1, RP11-5P18.10, PIM3, IL15, CGAS, IMPDH1P10, MREG, GRAMD1A, ELF4, ABRAXAS2, LDAF1,
OTUD4P1, DCP1A, AC234582.2, STX17, EBI3, TAB2, REPIN1, RIPK2, SERPINB9, CMTM6, N4BP1, CUL1, HIVEP2, AGFG2, PHLDB3, RP11-409K20.7, MAT2B, UBE2F, AL034550.1, PALM2AKAP2, HOMER2, ELK1, CYP7B1, RHOT1P1, RAPGEF2,
ENTPD7, ETV6, HIVEP1, GP1BA, JAK2, JADE2, PDCD1LG2, ARL5B, EZH2, SRGN, CISH, CMTR1, AMBRA1, TMEM268, ARL8B, PML, JADE3, HLA-K, XRN1, CHRFAM7A, FUT4, IL7, DUSP5, TBC1D8, SPG11
